Organism: Homo sapiens
Source: Harmonizome dataset HMDB Metabolites of Enzymes
Set type: metabolite
Association: protein-metabolite associations by manual literature curation
Measurement: association by literature curation

Genes (34):
APOA1, APOA4, APOA5, APOB, APOC3, APOE, CD36, CEL, CES1, CETP, CPT1A, CPT1B, CPT2, DGAT1, DGAT2, LIPA, LIPC, LIPE, LIPF, LIPG, LPL, MGLL, MOGAT1, MOGAT2, MOGAT3,
MTTP, P4HB, PLB1, PNLIP, PNLIPRP1, PNLIPRP2, PNPLA3, PNPLA4, SLC27A1

Gene list: TG(22:1(13Z)/14:0/20:3n6)
Link: http://www.hmdb.ca/metabolites/HMDB51413
